Organism: Homo sapiens
Source: Enrichr library DisGeNET
Set type: genes associated with a disease
Resource: https://www.disgenet.org

Genes (23):
BRD2, CACNA1A, CXCL10, GK, NR5A1, ATP1A3, SLC2A1, STAR, MPZ, MIR561, CD63, ATP1A2, ACD, PMP22, USP18, GPT, IFNL3, NR0B1, IFNG, CTSB, SOCS3, DNAH8, ESRRB

Gene list: Congenital hypoplasia of adrenal gland
